Organism: Mus musculus
Source: RegNetwork

Targets (36):
Eloa, Eloc, Polr2k, Xab2, Ercc6, Supt5, Ercc5, Ercc3, Supt4a, Polr2h, Polr2g, Ccnh, Ercc8, Ercc2, Nelfb, Nelfe, Eaf2, Polr2j, Gtf2h4, Ncbp2, Ncbp1, Polr2e, Polr2b, Polr2f, Gtf2f2,
Mnat1, Cdk7, Elob, Ell, Gtf2f1, Polr2i, Polr2l, Polr2d, Gtf2h3, Ctdp1, Ccnt1

Regulator: Tcea1 (transcription elongation factor A (SII) 1)
